Organism: Homo sapiens
Source: Rat Genome Database disease ontology annotations
Evidence codes: EXP inferred from experiment; IAGP association of genotype and phenotype

Genes annotated directly (1):
- HINT1 (histidine triad nucleotide binding protein 1): EXP from CTD; IAGP from ClinVar; IAGP from OMIM; 6 more

Disease: Gamstorp-Wohlfart syndrome
A syndrome characterized by progressive weakness and atrophy of muscles in feet, legs and hands. In some patients the syndrome also causes decreased sensitivity to touch, heat or cold, particularly in the lower arms or legs.
Identifier: DOID:0050526
Synonyms: acquired neuromyotonia; AUTOSOMAL RECESSIVE AXONAL NEUROPATHY WITH NEUROMYOTONIA; autosomal recessive neuromyotonia and axonal neuropathy; continuous muscle activity syndrome; Continuous Myokymia; continuous myokymias
Parent terms: is a muscular disease; is a syndrome
